Transcription factor: ZEB2 (zinc finger E-box binding homeobox 2)
Species: Homo sapiens
Database: TransmiR v3, literature

Repressed microRNAs (14):
- hsa-mir-203: PMID 27733346
- hsa-mir-200a: feedback loop; PMID 18829540, 22908280
- hsa-mir-128-2: PMID 22908280
- hsa-mir-429: feedback loop; PMID 18829540
- hsa-mir-200c: feedback loop; nondilated aortic tissue, Luciferase reporter assay; PMID 18829540, 22908280, 30280445
- hsa-mir-103: PMID 22908280
- hsa-mir-141: feedback loop; PMID 18829540
- hsa-mir-107: PMID 22908280
- hsa-mir-335: feedback loop; PMID 22908280
- hsa-mir-145: PMID 22908280, 25296715
- hsa-mir-16: PMID 22908280
- hsa-mir-15b: PMID 22908280
- hsa-mir-200b: feedback loop; PMID 18829540, 22908280
- hsa-mir-637: U251;U87, ChIP, Luciferase reporter assay; PMID 33614228
